HCC70 (part 2 of 2)
Homo sapiens, Harmonizome dataset CCLE Cell Line Gene CNV Profiles

disease: primary ductal carcinoma (Cell Line Ontology, CLO_0003658)

Set type: cell line
Association: gene-cell line associations by copy number variation of gene across cell lines
Measurement: copy number variation by microarray

High copy number, continued:
SZRD1, NDC1, PIEZO1, NECAP2, UQCRHL, EMC8, N4BP1, ABCC12, WFDC1, NLRC3, PIGQ, GDE1, ZNF423, MSL2, SMG1, KCNG4, MYLK3, VPS35, ORC6, PRR35, MIR3176, MBTPS1, TAF1C, NECAB2, NME4,
PGAP6, ADAD2, LOC100134368, FBXO42, TMC7, COQ7, MCOLN3, AXIN1, MIR5587, DECR2, LINC00235, ODF2L, CLCA2, MPHOSPH6, SDR42E1, CAPN15, TELO2, COL24A1, CLEC19A, TMC5, PTX4, HAGH, IGFALS, SPSB3, NUBP2,
EME2, MRPS34, NME3, BEND5, ATPAF1, UBE2U, LINC01140, HDIP1, GPT2, LOC100507564, SLC16A4, LAMTOR5, MAPK8IP3, NTN3, TEDC2, TBC1D24, MIR1225, HS2ST1, XYLT1, CBFA2T3, WFIKKN1, METTL26, MCRIP2, MIR137HG, WDR90,
RHBDL1, RHOT2, JMJD8, WDR24, STUB1, KNCN, MKNK1-AS1, DMBX1, MKNK1, MOB3C, MIR3178, ATP6V0C, AMDHD2, CEMP1, PTBP2, CPNE2, CETP, TMEM51-AS1, ABCA17P, CCNF, MIR4423, ATP2C2, NLRC5, DNAI3, MIR3935,
MEFV, OR1F2P, ZNF200, OR1F1, NSUN4, FAAH, IFT38, TIGD7, ZNF263, ZNF75A, LINC00921, ZBTB17, CTRC, CSF3R, CASP9, CELA2B, CELA2A, BRDT, KCNC4, TTLL7, KNOP1, LOC400558, LINC00304, ACSF3, MLYCD,
EFHD2, PKD1, SPEN, PROK1, EPHA2, MGC27382, CLCA4, AK5, ABCC11, LUC7L, JAK1, ADCY7, LMO4, MLST8, TRAF7, CASKIN1, APOOP5, FCSK, SNORA64, SNHG9, SNORA10, SNORA78, RPS2, SLC25A34, MSRB1,
RPL3L, NDUFB10, FBLIM1, HS3ST6, ZNF598, GFER, NHERF2, NPW, SYNGR3, NTHL1, TBL3, TMEM82, NOXO1, RNF151, FAHD1, LINC00254, BRD7, CCP110, HERPUD1, SLX4, ITPRIPL2, DNASE1, LRP8, STAG1, TMEM69,
MEIOB, SLC38A8, KCND3, MRPL28, SRARP, LOC646626, BCL10, SYDE2, C1orf52, CLCA1, RAB11FIP3, C1orf146, LOC400736, BTBD8, EPHX4, ITFG1, SYT17, MTSS2, GBP3, EPHB1, KIFC3, SLC12A3, IRF8, MIR138-2, PDPN,
PTPRD, CYMP, KCNA2, KCNA10, DIO1, IFT25, HPDL, MUTYH, TOE1, MIR4720, PRDM16-DT, ACTRT2, ZSCAN10, ZNF213, ZNF205-AS1, ZNF205, BRICD5, DNASE1L2, E4F1, ECI1, PGP, LOC284661, PRSS21, SRRM2, ELOB,
PRSS33, PRSS41, FLYWCH2, ZG16B, PRSS30P, KREMEN2, FLYWCH1, RPAP2, GLMN, SRRM2-AS1, PRDM2, VPS35L, MIR4251, RWDD3, NASP, CCDC17, MT1F, MT1B, RPS15AP10, MT1X, MT1H, MT1G, MT1IP, GPBP1L1, SPEN-AS1,
MMACHC, PRDX1, CCDC163, TLCD4, RAB40C, UQCRH, TSPAN1, LRRC41, RAD54L, LURAP1, POMGNT1, LONP2, SLC22A31, CDH15, EVA1B, MNMIP1, CELA3B, AGMAT, DNAJC16, COQ9, POLR2C, DOK4, ARHGEF16, MEGF6, PRSS22,
SNTB2, GAN, LINC01364, CLCA3P, SIAH1, LOC100507577, CES5A, GLIS1, DDX19A, ST3GAL2, SPMIP8, LINC00273, SPATA2L, CCL17, CIAPIN1, MIR4255, CCL22, CX3CL1, TYW3, MIR4422, CCDC102A, ZNF778, YIPF1, CHD9, TNNI3K,
FPGT-TNNI3K, PPP2R3A, NUP93, PRAMEF16, ZFHX3, LRRC38, IL20RB, LRRC8C-DT, LINC01144, TESK2, LRRC8C, LRRC8D, VAC14-AS1, IL34, KATNB1, ACOT11, GPRC5B, GEMIN8P4, POLR3K, TAFA3, RHOC, MOV10, PPM1J, ZDHHC11, VAC14,
FAF1, CAPZA1, CENPN, ST7L, STK40, ATMIN, C16orf46, GCSH, SOX14, MIR4689, MIR4717, MIR3677, MIR940, RNPS1, ABCA3, USB1, ZNF319, MMP15, AJAP1, PAQR4, PKMYT1, GREP1, THRAP3, TNFRSF12A, HCFC1R1,
CLDN9, CLDN6, DFFA, CORT, CENPS-CORT, CENPS, LOC100128770, BICDL2, THOC6, MT3, MT4, AMFR, NUDT21, OGFOD1, BBS2, MT2A, MT1L, MT1M, MT1E, MT1A, MT1DP, MT1JP, MMP25, IL32, SNORD21,
CFAP20, AKR1A1, CFAP263, ADGRG5, TSC2, DDI2, UTP4, SH3GLB1, MRPS15

Low copy number (1458):
RNF170 ADAM18 ELP3 HGSNAT NAT2 NKX6-3 USP17L3 EIF4EBP1 PLPBP INTS10 SMIM19 CHRNA6 CHRNA2 IL3RA TBC1D3P5 TEX15 SFRP1 RNF122 THAP1 DDHD2 MIR4469 NSD3 CCDC25 SH2D4A ADAM2
HOOK3 PBK ADAMDEC1 AP3M2 ADGRA2 LETM2 DKK4 EXTL3 ZNF703 FAM157A CSF2RA TM2D2 LOC100130964 LINC00102 DUSP26 MBOAT4 RBPMS-AS1 MIR3622A MIR3622B BAG4 FZD3 USP17L1 USP17L4 USP17L8 POTEA
ZBED1 VPS37A LINC00589 MIR486-1 POLB ZNF395 LPL NEFM NEFL ASMTL DHRSX MTHFD2L INTS9 CHRNB3 BRF2 PNOC ERLIN2 TCIM ASMT LOC100128993 EPHX2 LOC286114 MIR3690 PNMA2 ZDHHC2
LSM1 LOC728024 FGL1 TRIM35 ADAM32 IKBKB CLU FGF20 SARAF GOT1L1 CD99 GOLGA7 MIR3148 PLPP5 AKAP17A ATP6V1B2 P2RY8 CD99P1 POMK STAR CRLF2 FNTA RAB11FIP1 MIR4288 IDO1
MIR4287 MIR548I3 UBXN8 LZTS1 CNOT7 LEPROTL1 GSR GINS4 PPP2CB ASMTL-AS1 RBPMS KAT6A CYP39A1 SLC25A6 VDAC3 ADRB3 TRIM16L ASH2L ESCO2 DUSP4 HTRA4 PLEKHA2 LZTS1-AS1 SLC18A1 LINC00965
ZNF705G DEFA3 PPP1R3B MIR4660 TDH MIR598 SLC35G5 MIR1322 CLDN23 ERI1 DEFB1 LOC100287015 MIR4659A MIR4659B GS1-24F4.2 POFUT3 FAM90A10 FAM90A7 ADAM7 FGFR1 ADA DEFA5 STRN SLC16A9 FAM66B
DEFB4B TACC1 LINC00208 DCTN6 ADAM28 PIWIL2 SORBS3 BIN3-IT1 C8orf58 PDLIM2 MIR320A POLR3D PHYHIP REEP4 LGI3 GFRA2 SFTPC DOK2 ENTPD4 FGF17 NPM2 XPO7 NKX2-6 STC1 NKX3-1
SRRM4 UNC5D PURG SMIM18 KCTD17 TMPRSS6 FBXO16 NAT1 PCM1 TTI2 OLR1 PDGFRL LINC02209 ETS1 ASAH1 BNIP3L CD22 KCNU1 SLC20A2 MIR383 MAK16 NRG1-IT3 PPP2R2A MIR124-1 C8orf74
MIR124-1HG MIR597 SOX7 AGPAT5 TNKS CMAHP SPAG11A DEFB4A CRELD2 FAM194C CHODL HMOX1 GTPBP6 PLCXD1 LINC00685 PPP2R3B FAM86B2 WRN FAM167A-AS1 DEFB135 NEIL2 LOC286059 DMTN TNFRSF10B TNFRSF10A-DT
TNFRSF10A R3HCC1 NUDT18 HR DEFA6 FHIP2B MTMR9 RCAN2 NUGGC TMTC2 PLAT ADRA1A HMBOX1 GNRH1 C8orf48 SLC6A5 PTK2B KIF13B CDCA2 PRAG1 MFHAS1 LOC157273 XKR5 GTF2E2 BOK-AS1
TBC1D16 DEFA10P FAM66E NBEA ZNF705B TRPC6 MAST4 FAM86B1 MSR1 SCARA3 DEFB134 ADAM9 PIK3C2G RAG1 RAG2 TRAF6 DEFT1P2 DEFT1P DEFA1B DEFA1 GATA4 DEFB136 MIR3973 FJX1 LOC100507156
PPP3CC SLC39A14 SIRAL2 LOC254896 BMP1 TNFRSF10D CHMP7 RHOBTB2 EGR3 DEFA4 LINC03042 KCTD9 DPYSL2 FAM86B3P PRSS55 TCERG1L GTF2A1L STON1-GTF2A1L TRMT9B ARHGAP26-AS1 BDNF-AS BBOX1 CCDC34 LIN7C FIBIN
SLC5A12 BDNF GPAT4 CSTF3 CSTF3-DT CTSB TRIM44 DOCK5 EBF2 SHOX PINX1 LONRF1 MIR3926-2 MIR3926-1 MIR610 KIF18A C11orf91 FBXO3 CALCB CALCA COPB1 CYP2R1 PDE3B PTH LOC340357
EIF3M RNU6-16P MIR1343 ELF5 CAT DEPDC7 LINC00294 HIPK3 IDO2 BLK RCN1 PLCL1 PAX6 MZB1 SLC23A1 PROB1 SPATA24 FSHB ARL14EP PEBP4 OR10A6 CYB5R2 NLRP10 CCDC73 PRRG4
KBTBD11 MTUS1 OR5P3 SLC7A2 BTBD10 CD44 NAT10 CAPRIN1 SAAL1 MRGPRX3 SAA3P SAA1 LOC494141 LDHA SAA2-SAA4 SAA4 SAA2 C11orf58 PIK3C2A RASSF10 SPTY2D1 TSG101 MISFA LDHAL6A TMEM86A
UEVLD IGSF22 LMO2 SEPTIN9 FANCF CCDC179 GAS2 MUC15 FDFT1 NLRP14 RBMXL2 ZNF214 OR10A2 OR10A4 OR2D2 OR2D3 ANKRD40 KCNC1 TPH1 USH1C MYOD1 DCDC1 KIAA1549L IFTAP LOC440028
OR7E14P SWAP70 PSMA1 KCNA4 LOC286083 IMMP1L DNAJC18 COMMD9 BIN3 EIF3F OVCH2 OR10A3 QSER1 PCSK6 ANK1 CLN8 TDRP MIR596 CLEC4G CD209 CLEC4GP1 MRGPRG MRGPRE MRGPRG-AS1 ZNF195
OR7E12P ANGPT2 MRGPRX4 KCNQ1DN TSPAN32 TRPM5 CD81 ASCL2 TSSC4 C11orf21 NUCB2 NCR3LG1 RRAS2 LINC00958 PARVA LDHC LGR4 WEE1 SNORA3A RPL27A SNORA3B TRIM66 TMEM9B SCUBE2 KRT8P41
NRIP3 MIR5691 C11orf16 ASCL3 AKIP1 SVIP MRGPRX2 ADM MTRNR2L8 MIR4485 TRIM6 TRIM6-TRIM34 CCAR2 KRTAP5-AS1 KRTAP5-4 KRTAP5-1 KRTAP5-2 DUSP8 OR52E4 TRIM5 TRIM34 OR52N2 OR56A3 OR56A5 OR52E6
KRTAP5-5 ZNF143 LOC644656 OR10A5 OR6A2 OR2AG1 LOC100128573 LUC7L3 ZBTB20 APIP SBF2-AS1 SNORA23 IPO7 ANO5 TCP11L1 RPS13 STMN4 PAX6-AS1 MATR3 PAMR1 HTATIP2 PRMT3 DBX1 CARS1 SLC17A6
PAIP2 XKR6 SLC67A1-AS SLC67A1 CDKN1C PHLDA2 SNORA54 MIR4486 MIR4694 LOC100126784 NAV2-AS5 NAP1L4 CSGALNACT1 DLGAP2 NUP98 CLEC4M RHOG PGAP2 MIR4687 FCER2 RETN PCP2 PET100 STXBP2 ART1
CHRNA10 TRAPPC5 MCEMP1 TSSC2 LOC100506082 OR52B4 RRM1 XAB2 TRIM21 OR52K1 OR51E1 OR51F1 OR51D1 TRIM68 OR51E2 OR52I2 OR52I1 CCKBR GVINP1 MRPL17 SMPD1 APBB1 CAVIN3 CNGA4 GTF2H1
TH INS MIR4686 HPS5 ZMAT4 METTL15 OR2AG2 BMAL1 RPRD1A CTSD IFITM10 FAM99B KRTAP5-6 ZDHHC13 LYVE1 RNF141 ZBED5 SNORD97 EIF4G2 ZBED5-AS1 PAPPA RIC3 SLC1A2 ZNF596 FBXO25
OR56A1 OR56A4 KRTAP5-3 OR51I1 OR51B4 OR52B6 OR51B6 OR51B2 OR51M1 OR51T1 OR51G2 OR51G1 UBQLN3 UBQLNL OR52H1 OR52N4 OR52D1 OR56B1 SCARA5 RP1L1 CAMSAP3 DLX3 TMEM92 PDK2 SAMD14
DLX4 SAXO5 SGCA H1-9P PPP1R9B COL1A1 ZNF358 MRPL27 MIR4299 MBD3L2 MBD3L3 MBD3L4 MBD3L5 WFIKKN2 TOB1-AS1 TOB1 ACSF2 RSAD1 CHAD ZNF557 EME1 LRRC59 CACNA1G-AS1 EPN3 MYCBPAP
SPATA20 LOC100506990 EHF EVI5L FLJ22184 LYPLA2P2 TPTE LOXL2 FAM117A SLC35B1 TAC4 FLJ45513 KAT7 KCNQ1OT1 ARHGEF10 TMEM178B HOXB7 ART5 OR52M1 OR52K2 OR51S1 OR51F2 OR52R1 DCHS1 TPP1
C11orf42 FHIP1B OR52B2 OR52W1 TRIM3 RRP8 TIMM10B ILK ARFIP2 TAF10 PDHX CSMD1 IGF2 INS-IGF2 MIR483 IGF2-AS SOX6 FAM99A CTXN1 DENND5A TIMM44 STK33 ELAVL1 TTTY18 TTTY19
CSNK2A3 CTR9 OR56B4 OR51I2 HBE1 HBB HBBP1 HBD OR51Q1 OR52A1 OR52A5 OR52J3 OR52E2 MMP26 OR51L1 TOLLIP-DT MUC2 TOLLIP MUC6 ARHGEF18 FLJ25758 PEX11G XYLT2 CCL25 MCOLN1
ABCC3 WT1 MPPED2 SERGEF C11orf40 FOXN3 HOXB-AS3 HOXB6 CADM2 BAGE4 BAGE2 BAGE3 ALKBH7 CLPP PSPN ACSBG2 HRAS RASSF7 LRRC56 LMNTD2 CEND1 PIDD1 SLC25A22 RPLP2 POLR2L
SNORA52 TSPAN4 EPS8L2 LOC171391 CHID1 GATD1 HOXB8 ACER1 E2F8 FAM90A2P SPON1 ARHGAP26 MLLT1 HPX HOXB1 MIR10A HOXB2 HOXB3 HOXB4 HOXB5 CD59 TNNT3 MIR4298 SYT8 TNNI2
LSP1 MCPH1 FAR1 SNAPC2 TGFBR3L LRRC8E CSRP3 IRAG1-AS1 OR51V1 HBG1 MUC5B SIGIRR PKP3 DKK3 LOC284080 INSR GTF2F1 MIR3940 KHSRP SH2D3A GPR108 TRIP10 ZDBF2 AMPD3 AP2A2
NDUFA11 RNH1 NRTN VMAC CAPS PRR22 MTMR7 MIR210 MIR210HG LOC143666 CD151 CRACR2B PNPLA2 CATSPERD SCT MICOS13 IRF7 CDHR5 RPL36 HSD11B1L LONP1 UTP18 PTDSS2 TMEM80 DRD4
NAV2-AS4 NXPH3 CBX1 MIR1203 SNX11 NFE2L1 PHB1 PPFIBP2 OLFML1 TNFRSF10C HOXB13 PRAC2 PRAC1 MIR3185 MIR196A1 HOXB9 ANO3 USP47 PTPN5 ABTB2 SYT9 BAGE ZNRF4 ZNF215 SAFB2
PLEKHA7 TUB TRIM22 RPL23AP53 OR52L1 NLRP6 PGGHG IFITM5 BRSK2 ITGA3 ADGRE4P NME2 NME1-NME2 NME1 FBN3 SPAG9 CACNA1G TNFSF14 TUBB4A DENND1C CRB3 SLC25A23 SLC25A41 C3 VAV1
LMO1 WT1-AS LOC100128568 RANBP3 DUS3L RFX2 PHRF1 DEAF1 NGFR MIR152 COPZ2 CDK5RAP3 PHOSPHO1 FLJ40194 DNHD1 CALCOCO2 GIP ATP5MC1 SNF8 UBE2Z INSC DLC1 SH3RF1 MRPL23 TINCR
MAP2K7 ELP4 IFITM2 IFITM3 IFITM1 MIR4747 UHRF1 PNPLA6 CD70 TNFSF9 ANO9 TRIM49 TMIGD2 SHD FSD1 MPND STAP2 LRG1 PLIN4 PNPO PRR15L SPOP PRR5L SP2 TUSC3
PTPRS TTLL6 MBTD1 IGF2BP1 GNGT2 ABI3 TBKBP1 KPNB1 TBX21 ERICH1 DPP9 DPP9-AS1 PLIN3 TICAM1 TIPE1 MYDGF EBI3 HBG2 SEMA6B MRPL45P2 SH3GL1 LDLRAD3 FUT6 NPEPPS MIR7-3
MIR7-3HG TALDO1 MIR4746 ANKRD24 SIRT6 CREB3L3 EEF1DP3 SP6 SCRN2 LRRC46 MRPL10 KCNJ11 B4GALNT4 OR52E8 SAFB TMEM41B PSMD13 ARRDC5 YJU2 ABCC8 FUT3 FUT5 CHAF1A PLIN5 B4GALNT2
TRPC2 DENND2B DLG2 WNT3 MYL4 IRAG1 MICAL2 WNT9B HDGFL2 MAMLD1 STIM1 OSBPL7 H19 MIR675 MRPL23-AS1 RPRML MIR5089 BET1L RIC8A SIRT3 CIMAP1A GOSR2 HOMER2 EFCAB13 ITGB3
ZNF652 UBA1 INE1 USP11 CDK16 RBM10 NDUFB11 MAP2K2 LOC729732 CDC27 MAGEB2 MAGEB3 MAGEB1 MAGEB4 ANXA2R LOC100132356 PAIP1 LOC153684 COX11 ARHGAP27 PCTP TMEM100 HLF MMD SPATA32
MAP3K14-AS1 SELENOP CACTIN-AS1 TBXA2R GIPC3 FAM120C MIR637 DAPK3 TEAD1 CFP ARAF SNORA11C OR5E1P LOC283299 NR0B1 HMGCS1 CCL28 TMEM267 NIM1K LOC648987 C5orf34 PSD3 TJP3 APBA3 MATK
MRPL54 RAX2 NMRK2 CACTIN MAP3K14 PIP5K1C SSX5 FMNL1 OSBPL5 DOHH TLE6 NNT MFSD12 TEKTIP1 HMG20B KIF2B UBXN6 LINC02089 CCDC152 RIBC1 MIRLET7F2 MIR98 HSD17B10 SMC1A HUWE1
PLEKHJ1 MIR1227 AMH MIR4321 MTVR2 MIR3614 JADE3 MIR221 MIR222 RGN LINC01545 ZNF182 SYN1 ELK1 ZNF41 TIMP1 MIR4769 ZNF157 MRGPRX1 GNA15 S1PR4 NCLN TOM1L1 ZBTB35 COIL
GADD45B ATCAY SSX3 LMNB2 TIMM13 TLE5 SPPL2B LSM7 SMIM24 FZR1 ZNF556 ZNF554 ZNF555 ZNF57 ZNF77 SGTA SLC39A3 DIRAS1 THOP1 ADGRE1 HEXIM1 HEXIM2 H2AP EBP PORCN
SLC38A5 FTSJ1 SCPEP1 TSPYL2 GPR173 MAGED1 GSPT2 LINC02210 SF3A2 OAZ1 JSRP1 PEAK3 LINGO3 DOT1L FTHL17 GK TAB3 LOC644172 ARF2P DGKE TRIM25 C1QL1 NOG ZNF674 ZNF674-AS1
RP2 ZFR2 UXT UXT-AS1 CXXC1P1 CELF5 ZBTB7A SNORD37 EEF2 RNF126P1 AKAP1 MRPS30 STXBP4 TMPRSS9 PLEKHM1 HIGD1B FAM153A DYNLT3 XK CYBB ACBD4 FAM47B GAGE12C GAGE1 GAGE6
WDR13 CCDC22 TBC1D25 GAGE12H GAGE12B GAGE12D GAGE12E GAGE12G RBM3 CACNA1F GAGE5 GAGE4 GAGE13 GAGE8 FOXP3 PPP1R3F GAGE7 GAGE12I GAGE12J GAGE12F GAGE2D GAGE2E GAGE2A GAGE2B GAGE2C
C17orf67 XAGE3 SPANXN5 XAGE5 SSX7 KDM5C PCYT1B NRG1 KANSL1-AS1 CHST7 LINC01002 PIAS4 STH SSX1 FAM167A GFAP DNAAF19 GJC1 EFTUD2 KIF18B FAM47C GLOD5 WAS SUV39H1 SYP
GPKOW WDR45 PLP2 PQBP1 CCNB3 PRICKLE3 TIMM17B ERAS PIM2 SLC35A2 PCSK1N GATA1 MAGIX MAGEB16 SSX8P IZUMO4 IQSEC2 AP3D1 NMT1 DCAKD KRABD4 ZNF81 FGF10 ICAM2 CUEDC1
LOC649352 PRR29 ADAM11 MPP7 SNORD104 SNORA50C APBA1 ANKFN1 KCNH6 ACE RPGR FTSJ3 PSMC5 TCAM1P GH1 SMARCD2 MIR502 MIR188 MIR501 MIR532 MIR362 MIR500A MIR500B MIR660 PRRG1
TMEM47 PRAF2 HDAC6 AKAP4 TFE3 CCDC120 GRIPAP1 KCND1 OTUD5 DGKK NUDT11 BMP15 MOB3A MAPT-IT1 SLC9A7 NDP FUNDC1 ADAT3 SCAMP4 CYB561 MISP CNN2 PALM R3HDM4 MIR4745
LRBA TTTY22 CFD ELANE AZU1 VEZF1 SRSF1 PTBP1 MIR3187 PLPPR3 MED16 DYNLL2 MILR1 DCAF7 MIR5047 DDX5 MIR3064 POLG2 PLEKHM1P1 ARHGAP27P1 PRTN3 TACO1 LOC729683 MAP3K3 LIMD2
STRADA OTC TLE2 CD300LG CSHL1 SOST DUSP3 SCN4A CD79B CFAP97D1 FAM47A CFAP47 MKNK2 MARCHF10 NUDT10 CSNK1G2-AS1 BTBD2 MRC2 PPP1R2C DIPK2B NFIC OR6C75 OR6C65 OR6C76 OR6C2
OR2AP1 OR6C70 OR6C68 OR6C4 PPY MPP2 FAM215A MRPS23 CACNG5 ARHGAP45 GRIN3B TMEM259 ABCA7 APOH WDR18 DBF4B METTL2A PSMD12 GAMT GNA11 POLRMT HCN2 RNF126 FGF22 BSG
CEP95 CCDC47 DHX8 ETV4 MPP3 MEOX1 PAGE4 USP27X-DT USP27X TMEM101 NAGS PAGE1 CACNG1 LANCL3 LRRC37A3 PRKAR1A PHF8 CSNK1G2 RPS15 C19orf25 APC2 PCSK4 REEP6 ADAMTSL5 PECAM1
GNA13 AMZ2P1 GALNT18 HCN1 DAZAP1 MPC1L MED14 ATP6AP2 CXorf38 MBD3 MEX3D NYX ERN1 MAOB MAOA SBF2 OR6C3 TBX2 ABHD17A LINC02875 NOL11 SNORA38B TLK2 PYY C17orf58
KLF16 EFNA2 FAM174C MIR634 OR4F17 MID1IP1 NACA2 TBX4 RGS9 TBC1D3P2 EFCAB3 MEIOC CCDC43 NDUFS7 MUM1 OR5P2 GZMM CDC34 TPGS1 CIMAP1D MADCAM1 ITGA2B DDX42 POLR2E HDAC5
G6PC3 KPNA2 LSM12 CACNG4 MIR635 WIPI1 UBTF MIR2117 TMUB2 ATXN7L3 PLK5 ASB16-AS1 ASB16 SPPL2C UQCR11 DDX3X ATP5F1D MIDN BCL2 BPTF LOC440461 HELZ CHCT1 KISS1R MIEN1
MIR4728 CNTNAP5 OR6C74 OR6C6 CIRBP-AS1 OR10A7 GPX4 PRSS57
